Histiocytoma
Homo sapiens, Harmonizome dataset DisGeNET Gene-Disease Associations

A neoplasm consisting of histiocytes. Forms include BENIGN FIBROUS HISTIOCYTOMA; and MALIGNANT FIBROUS HISTIOCYTOMA (MeSH) (Experimental Factor Ontology, EFO_0005561)

Link: https://www.disgenet.org/browser/0/1/0/C1509147
Set type: disease
Association: gene-disease associations curated from genetic association studies
Measurement: genetic association by data aggregation from genome-wide association and other genetic association studies

Genes (10):
IGF1, CREB1, FAS, HSP90B1, MTAP, PRKAR1A, TP53, KLRK1, IGF2, SQSTM1
